Organism: Homo sapiens
Source: Enrichr library MAGMA Drugs and Diseases
Set type: genes mapped to variants associated with a trait
Resource: https://github.com/nybell/drugsets/tree/main/DATA/GENESETS

Genes (16):
ABL1, CFLAR, EGFR, FLT3, GNA11, HGF, HRAS, KDR, KIT, KRAS, MET, PIK3CA, RET, ROS1, TEK, YES1

Set: Medullary Thyroid Cancer MTC
